Gene class: Unfavorable prognostic genes in Lung Adenocarcinoma (TCGA) (part 2 of 2)
Species: Homo sapiens
Database: Human Protein Atlas

Genes, continued:
- MED6: (potential, p 7.97e-4)
- MEGF8: (potential, p 4.92e-4)
- MELK: (validated, p 9.50e-5)
- MELTF: (potential, p 1.67e-5)
- MESD: (potential, p 2.53e-5)
- METAP1: (potential, p 9.25e-4)
- METAP1D (methionyl aminopeptidase type 1D, mitochondrial): (potential, p 6.01e-4)
- METTL5 (methyltransferase 5, N6-adenosine): (potential, p 8.57e-6)
- METTL8: (potential, p 1.26e-4)
- MFF: (potential, p 4.52e-4)
- MIEF1: (potential, p 3.10e-4)
- MIF: (validated, p 8.93e-5)
- MIS18A: (validated, p 2.09e-4)
- MISP: (potential, p 2.69e-4)
- MIX23: (potential, p 3.33e-4)
- MKI67: (validated, p 5.03e-5)
- MLKL: (potential, p 5.61e-4)
- MMP3 (matrix metallopeptidase 3): (potential, p 4.31e-4)
- MND1: (potential, p 1.70e-5)
- MOV10: (potential, p 4.38e-4)
- MRE11: (potential, p 5.64e-4)
- MRFAP1: (validated, p 1.52e-4)
- MRM2: (potential, p 9.20e-4)
- MRPL11: (validated, p 7.81e-4)
- MRPL12: (potential, p 4.86e-4)
- MRPL13: (potential, p 2.72e-6)
- MRPL15: (potential, p 6.08e-5)
- MRPL16: (potential, p 4.13e-4)
- MRPL17: (potential, p 7.50e-4)
- MRPL21: (validated, p 1.98e-4)
- MRPL22 (mitochondrial ribosomal protein L22): (potential, p 3.40e-4)
- MRPL3: (validated, p 9.30e-4)
- MRPL35: (potential, p 4.76e-4)
- MRPL44: (potential, p 9.32e-4)
- MRPL47: (validated, p 1.88e-4)
- MRPL51: (potential, p 4.53e-4)
- MRPS11: (potential, p 4.29e-4)
- MRPS12: (potential, p 6.40e-5)
- MRPS17: (potential, p 7.99e-4)
- MRPS18C: (potential, p 6.47e-4)
- MRPS24: (validated, p 1.87e-5)
- MRPS28: (potential, p 8.08e-4)
- MRPS35: (potential, p 1.11e-4)
- MRPS5: (potential, p 2.70e-4)
- MSANTD3: (potential, p 1.68e-4)
- MSX2: (potential, p 6.89e-4)
- MTBP: (potential, p 3.66e-5)
- MTCL1: (potential, p 6.34e-5)
- MTFR1: (potential, p 9.63e-4)
- MTFR2: (validated, p 4.34e-5)
- MTHFD1: (potential, p 1.82e-4)
- MTHFD1L: (validated, p 3.58e-4)
- MTHFD2: (potential, p 6.02e-4)
- MTMR2 (myotubularin related protein 2): (potential, p 6.49e-5)
- MTPN: (potential, p 5.23e-4)
- MYBL2: (validated, p 1.64e-5)
- MYO19 (myosin XIX): (validated, p 2.26e-5)
- MYO1E: (potential, p 2.92e-7)
- MZT1: (potential, p 1.66e-5)
- NAA20: (potential, p 3.89e-4)
- NAA50: (potential, p 1.45e-4)
- NAALADL2: (potential, p 4.63e-4)
- NACA: (validated, p 6.20e-5)
- NBDY: (potential, p 2.28e-4)
- NBN: (potential, p 1.51e-6)
- NCAPD2: (potential, p 3.05e-4)
- NCAPG (non-SMC condensin I complex subunit G): (validated, p 2.32e-5)
- NCAPG2: (validated, p 1.55e-4)
- NCAPH: (potential, p 8.60e-5)
- NCEH1: (potential, p 6.29e-4)
- NDC1: (potential, p 1.22e-5)
- NDC80 (NDC80 kinetochore complex component): (potential, p 3.45e-4)
- NDRG1 (N-myc downstream regulated 1): (potential, p 6.06e-4)
- NDUFA12: (potential, p 5.48e-4)
- NDUFA8 (NADH:ubiquinone oxidoreductase subunit A8): (potential, p 8.26e-4)
- NDUFB4: (potential, p 3.70e-4)
- NEDD1: (potential, p 1.52e-5)
- NEDD4: (potential, p 3.36e-5)
- NEIL3: (potential, p 2.20e-6)
- NEK2: (potential, p 6.66e-5)
- NEMP2: (potential, p 3.03e-5)
- NGEF: (potential, p 1.37e-4)
- NIFK: (validated, p 8.56e-5)
- NIP7: (potential, p 3.89e-4)
- NIPAL1: (potential, p 4.37e-4)
- NMB: (potential, p 8.50e-4)
- NME4: (potential, p 4.08e-4)
- NMI: (potential, p 3.89e-4)
- NOL10: (potential, p 3.93e-4)
- NOP16: (validated, p 5.86e-4)
- NOP2: (potential, p 2.30e-4)
- NPAS1: (potential, p 1.01e-4)
- NPAS2: (potential, p 1.26e-4)
- NPM1: (potential, p 7.11e-4)
- NPTN: (potential, p 5.88e-5)
- NRAS: (potential, p 5.75e-4)
- NT5C3A: (potential, p 5.59e-4)
- NTAQ1: (potential, p 7.62e-4)
- NUCLEOLIN: (potential, p 5.83e-4)
- NUDCD1: (potential, p 6.60e-4)
- NUDT1: (validated, p 6.28e-4)
- NUF2 (NUF2 component of NDC80 kinetochore complex): (potential, p 7.33e-5)
- NUMBL: (potential, p 1.04e-4)
- NUP107: (potential, p 8.30e-4)
- NUP37: (potential, p 4.36e-5)
- NUP50: (potential, p 9.64e-7)
- NUP54: (potential, p 4.05e-4)
- NUP62CL: (potential, p 3.23e-5)
- NUSAP1: (validated, p 3.24e-5)
- OAS1: (potential, p 9.00e-5)
- OIP5: (potential, p 1.94e-5)
- OLA1: (potential, p 3.18e-4)
- OPA1: (potential, p 6.65e-4)
- OPN3: (potential, p 3.66e-4)
- ORC1: (potential, p 5.93e-4)
- ORC6: (potential, p 3.39e-5)
- OSGIN2: (potential, p 4.10e-4)
- OSTC: (potential, p 1.05e-4)
- OTUB1: (validated, p 7.99e-4)
- OTUD6B: (potential, p 1.66e-4)
- P2RY6: (validated, p 4.47e-5)
- P3H4: (validated, p 4.75e-4)
- PA2G4: (validated, p 7.91e-5)
- PABPC1: (potential, p 7.79e-4)
- PACS1 (phosphofurin acidic cluster sorting protein 1): (validated, p 8.61e-4)
- PAFAH1B3: (potential, p 1.45e-4)
- PAICS: (validated, p 5.52e-5)
- PAK2: (potential, p 3.05e-4)
- PANX1: (potential, p 2.09e-4)
- PARPBP: (potential, p 9.00e-6)
- PBK: (potential, p 2.67e-5)
- PCBP1: (potential, p 7.88e-4)
- PCBP2: (potential, p 9.47e-4)
- PCDH7: (potential, p 1.29e-4)
- PCLAF (PCNA clamp associated factor): (potential, p 1.50e-5)
- PCNA (proliferating cell nuclear antigen): (potential, p 7.43e-4)
- PDCD5 (programmed cell death 5): (potential, p 1.46e-4)
- PDLIM7: (validated, p 2.42e-4)
- PDSS1: (potential, p 1.40e-5)
- PERP: (potential, p 1.60e-7)
- PES1 (pescadillo ribosomal biogenesis factor 1): (potential, p 5.39e-4)
- PFDN1: (potential, p 1.49e-4)
- PFKP: (potential, p 2.00e-5)
- PFN1: (potential, p 2.84e-4)
- PGAM1: (validated, p 8.26e-7)
- PGM2: (potential, p 1.09e-6)
- PHC2: (validated, p 7.85e-4)
- PHF5A: (potential, p 2.13e-4)
- PIMREG: (potential, p 7.49e-5)
- PITPNB: (potential, p 4.58e-4)
- PKIB (cAMP-dependent protein kinase inhibitor beta): (potential, p 5.26e-4)
- PKM: (validated, p 3.97e-6)
- PKMYT1: (potential, p 3.36e-7)
- PKP2: (potential, p 1.01e-6)
- PLAUR: (potential, p 4.67e-4)
- PLCD3: (potential, p 1.88e-7)
- PLEC (plectin): (potential, p 3.71e-4)
- PLEK2: (potential, p 4.21e-5)
- PLIN3 (perilipin 3): (validated, p 1.57e-7)
- PLK1: (validated, p 5.65e-7)
- PLK4: (validated, p 9.07e-5)
- PLOD1: (validated, p 1.49e-4)
- PLOD2: (validated, p 2.93e-4)
- PLSCR1: (potential, p 2.96e-4)
- PMEPA1: (validated, p 3.37e-5)
- PNP: (potential, p 4.23e-4)
- POC1A: (validated, p 1.23e-4)
- POLA2: (potential, p 5.75e-4)
- POLD1: (potential, p 7.56e-5)
- POLD2: (validated, p 2.14e-5)
- POLE2: (potential, p 7.54e-5)
- POLE4 (DNA polymerase epsilon 4, accessory subunit): (potential, p 4.37e-4)
- POLM: (potential, p 3.08e-4)
- POLQ: (potential, p 2.58e-4)
- POLR2H: (potential, p 7.62e-4)
- POLR2K: (potential, p 4.70e-4)
- POLR3G: (potential, p 3.11e-4)
- PPFIBP1 (PPFIB scaffold protein 1): (potential, p 8.35e-4)
- PPIA (peptidylprolyl isomerase A): (potential, p 8.07e-6)
- PPM1G: (potential, p 8.34e-5)
- PPP1R13L: (potential, p 2.03e-4)
- PPP1R14B: (validated, p 8.01e-4)
- PPP1R3G: (potential, p 1.86e-8)
- PPP4C: (potential, p 9.74e-4)
- PRC1: (validated, p 3.40e-6)
- PRELID1: (potential, p 2.02e-4)
- PRKAR1B (protein kinase cAMP-dependent type I regulatory subunit beta): (potential, p 5.13e-4)
- PRKDC (protein kinase, DNA-activated, catalytic subunit): (potential, p 6.38e-5)
- PRPF4: (potential, p 4.70e-4)
- PRR11: (potential, p 7.56e-6)
- PRRX2 (paired related homeobox 2): (potential, p 7.99e-4)
- PRSS23: (potential, p 5.79e-4)
- PSENEN: (potential, p 7.03e-4)
- PSG3: (potential, p 2.44e-4)
- PSMA1: (potential, p 8.92e-5)
- PSMA2: (potential, p 2.08e-5)
- PSMA3: (potential, p 1.54e-4)
- PSMA4: (potential, p 8.55e-5)
- PSMB1: (potential, p 5.40e-4)
- PSMB2 (proteasome 20S subunit beta 2): (potential, p 7.24e-4)
- PSMB6: (potential, p 9.82e-5)
- PSMB7: (potential, p 2.86e-5)
- PSMC1: (potential, p 1.10e-4)
- PSMC4: (potential, p 1.04e-5)
- PSMC5: (validated, p 6.49e-4)
- PSMC6: (potential, p 1.91e-5)
- PSMD1: (potential, p 9.78e-5)
- PSMD11: (potential, p 2.25e-5)
- PSMD13: (potential, p 4.64e-4)
- PSMD14: (potential, p 2.61e-4)
- PSMD2: (potential, p 7.45e-5)
- PSMD8: (potential, p 1.13e-4)
- PSME3 (proteasome activator subunit 3): (potential, p 3.73e-4)
- PSMG3: (potential, p 6.38e-4)
- PSPC1: (potential, p 2.62e-4)
- PSRC1: (potential, p 6.37e-4)
- PTBP1: (potential, p 8.01e-4)
- PTER: (potential, p 1.25e-4)
- PTGES: (potential, p 6.68e-4)
- PTGES3: (potential, p 5.52e-5)
- PTPRH: (potential, p 3.21e-5)
- PTTG1: (potential, p 2.89e-5)
- PVR: (potential, p 5.78e-6)
- PWP1: (potential, p 2.42e-4)
- PXN: (potential, p 9.08e-4)
- PYGL: (validated, p 2.16e-4)
- R3HDM1: (potential, p 3.93e-5)
- RAB10: (potential, p 4.82e-4)
- RAB13: (potential, p 5.01e-4)
- RAB27B: (potential, p 3.59e-4)
- RAB2A: (potential, p 2.61e-4)
- RAB5IF: (potential, p 1.66e-4)
- RAC1: (potential, p 6.87e-6)
- RACGAP1: (validated, p 2.07e-6)
- RAD21: (potential, p 9.23e-4)
- RAD23A: (potential, p 5.70e-5)
- RAD23B (RAD23 nucleotide excision repair protein B): (potential, p 1.58e-4)
- RAD51: (validated, p 5.03e-5)
- RAD54B (RAD54 homolog B): (potential, p 3.11e-4)
- RAD54L: (validated, p 7.02e-4)
- RAET1E: (potential, p 4.48e-4)
- RALB: (potential, p 4.10e-4)
- RAN: (potential, p 1.93e-5)
- RANBP1: (potential, p 3.53e-4)
- RBCK1: (potential, p 7.74e-5)
- RBM15: (potential, p 3.65e-4)
- RCE1: (potential, p 9.00e-4)
- RCN1: (validated, p 6.12e-5)
- RDX (radixin): (potential, p 4.98e-5)
- RECQL4: (potential, p 1.76e-5)
- REP15: (potential, p 1.79e-4)
- RFC4: (potential, p 9.34e-4)
- RFLNA: (potential, p 5.81e-4)
- RGS20: (potential, p 1.70e-7)
- RHCG: (potential, p 8.67e-5)
- RHNO1: (potential, p 9.76e-4)
- RHOC: (validated, p 1.13e-4)
- RHOF: (potential, p 5.18e-6)
- RHOV (ras homolog family member V): (potential, p 1.62e-8)
- RIOK2: (potential, p 7.20e-4)
- RIPK2: (potential, p 2.55e-4)
- RMDN1: (potential, p 7.53e-4)
- RND3: (potential, p 2.45e-4)
- RPA3: (potential, p 9.99e-4)
- RPE: (potential, p 1.17e-4)
- RPL39L: (validated, p 4.47e-4)
- RPL4: (potential, p 6.65e-4)
- RPP25: (potential, p 3.37e-6)
- RPP30: (validated, p 7.04e-4)
- RPS10-NUDT3: (potential, p 8.86e-4)
- RRAS: (potential, p 8.67e-4)
- RRM2: (potential, p 8.75e-8)
- RSL24D1: (potential, p 4.45e-4)
- RTCA (RNA 3'-terminal phosphate cyclase): (potential, p 1.82e-4)
- RTRAF: (potential, p 5.76e-4)
- RUMY1: (potential, p 1.38e-5)
- RUMY2: (validated, p 1.34e-5)
- RUMY3: (potential, p 7.12e-6)
- RUMY4: (validated, p 1.62e-5)
- RUSC1: (potential, p 1.31e-4)
- RUVBL2: (potential, p 1.24e-5)
- RXYLT1: (potential, p 3.22e-4)
- S100A10: (potential, p 1.75e-6)
- S100A16 (S100 calcium binding protein A16): (potential, p 6.60e-7)
- S100P (S100 calcium binding protein P): (potential, p 5.76e-4)
- SAAL1: (potential, p 5.08e-5)
- SACK1A: (validated, p 4.39e-9)
- SACK1B: (potential, p 1.14e-8)
- SACK1D: (validated, p 2.17e-5)
- SACK1H: (potential, p 3.47e-4)
- SACS: (validated, p 3.96e-4)
- SAMD13: (potential, p 9.24e-4)
- SAMM50: (potential, p 1.14e-5)
- SAPCD2 (suppressor APC domain containing 2): (potential, p 7.66e-5)
- SASS6: (potential, p 1.08e-4)
- SATB2: (potential, p 7.87e-5)
- SBSN: (potential, p 2.72e-4)
- SEC61G: (validated, p 4.45e-7)
- SEMA3C: (potential, p 2.83e-4)
- SEMA4B: (validated, p 2.10e-4)
- SENP3: (potential, p 4.97e-4)
- SEPTIN7: (potential, p 1.36e-4)
- SERBP1 (SERPINE1 mRNA binding protein 1): (validated, p 4.89e-5)
- SERPINB5: (potential, p 8.66e-5)
- SERPINE1: (potential, p 4.74e-4)
- SERPINH1: (validated, p 1.93e-4)
- SFN: (potential, p 2.53e-4)
- SFXN1: (potential, p 5.60e-4)
- SGO1: (potential, p 1.42e-5)
- SGO2: (potential, p 3.02e-5)
- SGTA: (potential, p 7.08e-4)
- SH2D3A: (potential, p 3.22e-4)
- SH3GL1: (potential, p 1.85e-5)
- SHC1: (potential, p 6.14e-5)
- SHCBP1 (SHC binding and spindle associated 1): (potential, p 9.92e-7)
- SIX5: (potential, p 7.22e-4)
- SKA1: (potential, p 7.59e-5)
- SKA3: (validated, p 1.12e-4)
- SLC16A1: (potential, p 2.39e-6)
- SLC16A3: (validated, p 9.21e-7)
- SLC25A3 (solute carrier family 25 member 3): (potential, p 7.28e-4)
- SLC2A1: (validated, p 5.40e-9)
- SLC35G2: (potential, p 9.03e-6)
- SLC36A4: (potential, p 6.04e-5)
- SLC38A2: (potential, p 1.52e-4)
- SLC39A1: (potential, p 3.76e-4)
- SLC3A2 (solute carrier family 3 member 2): (potential, p 7.08e-5)
- SLC61A1: (potential, p 3.33e-4)
- SLCO4A1: (potential, p 6.68e-5)
- SLF1: (potential, p 8.22e-4)
- SLIRP (SRA stem-loop interacting RNA binding protein): (potential, p 8.47e-4)
- SLX9: (potential, p 3.09e-5)
- SMAD3: (validated, p 2.27e-4)
- SMC2: (potential, p 4.44e-5)
- SMG9: (potential, p 8.39e-5)
- SMIM15: (validated, p 2.12e-4)
- SMOX: (potential, p 2.32e-4)
- SMPD4: (potential, p 3.11e-4)
- SMS: (validated, p 5.49e-5)
- SNAI1: (potential, p 9.71e-4)
- SNRNP70: (validated, p 3.37e-4)
- SNRPA: (validated, p 1.33e-4)
- SNRPA1 (small nuclear ribonucleoprotein polypeptide A'): (potential, p 9.18e-5)
- SNRPD2: (potential, p 6.80e-4)
- SNRPF: (potential, p 1.19e-4)
- SNRPG: (potential, p 2.19e-4)
- SNW1: (potential, p 3.66e-4)
- SNX15: (potential, p 2.33e-4)
- SNX7: (potential, p 8.50e-4)
- SOWAHC: (potential, p 3.86e-6)
- SP6: (potential, p 1.83e-5)
- SPAG5: (potential, p 1.34e-5)
- SPATS2: (potential, p 1.37e-4)
- SPC24 (SPC24 component of NDC80 kinetochore complex): (validated, p 2.76e-5)
- SPC25 (SPC25 component of NDC80 kinetochore complex): (potential, p 8.65e-4)
- SPDL1: (potential, p 1.31e-6)
- SPECC1: (potential, p 7.73e-6)
- SPHK1: (potential, p 6.51e-5)
- SPIN4: (potential, p 6.08e-4)
- SPOCK1: (potential, p 5.04e-5)
- SPRR1B: (potential, p 1.52e-4)
- SQLE: (potential, p 1.73e-4)
- SQOR: (potential, p 6.89e-7)
- SRGAP1: (potential, p 3.96e-6)
- SRM: (potential, p 1.61e-4)
- SSB: (potential, p 2.44e-4)
- SSBP1: (potential, p 5.04e-5)
- SSR3: (potential, p 3.26e-4)
- SSRP1: (validated, p 6.16e-4)
- ST3GAL4: (potential, p 1.76e-4)
- STAT1: (potential, p 8.47e-4)
- STEAP1: (validated, p 7.80e-7)
- STEAP2: (potential, p 1.34e-5)
- STIP1: (potential, p 7.80e-5)
- STK24: (validated, p 1.48e-5)
- STRAP: (potential, p 5.72e-6)
- STRIP2: (potential, p 2.74e-6)
- STX18: (potential, p 1.79e-4)
- STXBP5: (potential, p 9.00e-4)
- STYK1: (potential, p 5.26e-4)
- STYX: (potential, p 8.73e-5)
- SUCLA2: (potential, p 6.29e-4)
- SULT2B1: (potential, p 1.69e-4)
- SUMO2 (small ubiquitin like modifier 2): (validated, p 8.63e-4)
- SYMPK: (potential, p 8.35e-5)
- SYNGR2: (potential, p 3.38e-4)
- TACC3: (validated, p 8.27e-8)
- TACO1: (potential, p 5.78e-4)
- TAMM41: (potential, p 2.97e-4)
- TATDN1: (potential, p 6.96e-4)
- TBC1D31: (potential, p 7.41e-5)
- TBCCD1: (potential, p 1.31e-4)
- TBK1: (potential, p 1.50e-4)
- TBL2: (potential, p 6.64e-4)
- TCN1: (potential, p 1.17e-4)
- TDG: (potential, p 8.13e-4)
- TDP1: (potential, p 1.87e-4)
- TEDC2: (potential, p 1.76e-6)
- TESMIN: (potential, p 5.59e-6)
- TEX10: (potential, p 6.31e-4)
- TFAP2A: (potential, p 2.33e-6)
- TFDP1: (validated, p 2.71e-4)
- TGIF1: (potential, p 1.55e-5)
- THUMPD2: (potential, p 5.98e-5)
- TICAM1: (potential, p 2.44e-4)
- TICRR: (validated, p 1.80e-4)
- TIMCC: (potential, p 1.47e-4)
- TIMELESS: (potential, p 6.19e-4)
- TIMM17A: (potential, p 3.70e-4)
- TIMM9: (potential, p 7.29e-5)
- TK1: (validated, p 3.78e-6)
- TKFC: (potential, p 2.03e-4)
- TLE1: (potential, p 2.60e-7)
- TLNRD1: (potential, p 6.63e-4)
- TM4SF19: (validated, p 2.97e-4)
- TMA16: (validated, p 1.07e-5)
- TMEM106B: (potential, p 5.12e-4)
- TMEM11: (potential, p 8.81e-4)
- TMEM171: (potential, p 3.09e-5)
- TMEM185B: (validated, p 2.63e-4)
- TMEM223: (potential, p 4.35e-4)
- TMEM41A: (potential, p 9.38e-4)
- TMEM44: (potential, p 5.96e-4)
- TMPO: (potential, p 2.29e-4)
- TMPRSS11E: (potential, p 4.65e-5)
- TMSB10: (potential, p 5.33e-6)
- TMTC3: (potential, p 1.91e-4)
- TMX1: (potential, p 4.08e-5)
- TMX2 (thioredoxin related transmembrane protein 2): (potential, p 8.21e-4)
- TNFRSF11A: (potential, p 8.41e-4)
- TNFRSF1A: (potential, p 1.81e-4)
- TNNT1: (potential, p 5.42e-4)
- TNPO1: (potential, p 1.61e-5)
- TNS4: (potential, p 2.24e-6)
- TOMM40: (potential, p 2.54e-4)
- TONSL: (potential, p 1.83e-4)
- TOP2A: (potential, p 3.30e-5)
- TP53I3: (potential, p 3.32e-4)
- TPI1: (potential, p 5.69e-5)
- TPRKB: (potential, p 3.07e-5)
- TPX2: (validated, p 1.66e-5)
- TRAF2 (TNF receptor associated factor 2): (potential, p 8.19e-4)
- TRAIP: (potential, p 2.97e-4)
- TRIAP1: (potential, p 6.14e-4)
- TRIM16: (potential, p 4.61e-4)
- TRIM28: (potential, p 2.93e-4)
- TRIM29: (potential, p 6.62e-4)
- TRIM59: (validated, p 7.02e-4)
- TRIM6 (tripartite motif containing 6): (validated, p 1.88e-5)
- TRIM7: (potential, p 3.04e-6)
- TRIP10: (potential, p 2.70e-4)
- TRIP12: (potential, p 1.07e-4)
- TRIP13: (validated, p 1.17e-4)
- TROAP: (potential, p 2.80e-4)
- TSLIG3B (tRNA splicing ligase complex subunit 3B): (potential, p 8.17e-4)
- TTK (TTK protein kinase): (potential, p 9.06e-5)
- TTLL12: (validated, p 1.26e-4)
- TUBA1B: (validated, p 6.52e-6)
- TUBA1C: (validated, p 2.94e-4)
- TUBA4A: (potential, p 1.22e-4)
- TUBG1: (validated, p 3.40e-4)
- TWF1: (potential, p 2.40e-4)
- TXN: (potential, p 1.74e-4)
- TXNRD1: (potential, p 7.64e-4)
- TYMS: (potential, p 1.45e-6)
- U2AF1L4 (U2 small nuclear RNA auxiliary factor 1 like 4): (potential, p 9.99e-5)
- U2SURP: (potential, p 4.28e-4)
- UAP1: (potential, p 9.39e-4)
- UBAC2 (UBA domain containing 2): (potential, p 2.76e-4)
- UBE2C: (validated, p 4.61e-5)
- UBE2D1: (potential, p 3.46e-4)
- UBE2E3 (ubiquitin conjugating enzyme E2 E3): (potential, p 4.12e-5)
- UBE2K: (potential, p 1.80e-4)
- UBE2S: (potential, p 8.35e-5)
- UBE2T: (potential, p 4.74e-4)
- UBE2V1: (potential, p 1.45e-4)
- UBE2V2: (potential, p 6.97e-5)
- UBE2Z: (potential, p 8.17e-5)
- UCK2: (potential, p 1.15e-6)
- UFD1: (potential, p 1.20e-4)
- UHRF1: (potential, p 3.36e-4)
- UNG: (potential, p 6.92e-4)
- UPP1: (validated, p 4.45e-4)
- UQCC4: (potential, p 6.83e-4)
- UQCRH: (potential, p 9.83e-4)
- USP14: (potential, p 1.41e-4)
- USP5: (potential, p 7.27e-4)
- VANGL1: (validated, p 4.66e-4)
- VDAC1: (potential, p 2.07e-5)
- VDAC2: (potential, p 8.97e-7)
- VDAC3: (potential, p 7.85e-4)
- VEGFC: (potential, p 7.50e-9)
- VGF: (potential, p 1.18e-5)
- VNN1: (potential, p 7.45e-4)
- VPS25: (potential, p 2.71e-4)
- VRK2: (potential, p 1.83e-4)
- WASF1: (potential, p 6.50e-4)
- WDHD1: (potential, p 4.44e-4)
- WDR1: (validated, p 8.01e-6)
- WDR4: (potential, p 9.95e-6)
- WDR76: (potential, p 2.14e-4)
- XRCC2: (potential, p 5.25e-4)
- XRCC5: (potential, p 5.38e-4)
- YBX1: (validated, p 6.44e-4)
- YKT6: (potential, p 3.58e-4)
- YWHAE: (potential, p 3.92e-4)
- YWHAG: (validated, p 2.86e-5)
- YWHAZ: (potential, p 1.33e-4)
- YY1: (potential, p 4.76e-4)
- ZC3H15: (potential, p 2.04e-5)
- ZFC3H1: (potential, p 1.48e-4)
- ZHX1-C8orf76: (potential, p 6.56e-4)
- ZNF146: (potential, p 1.93e-4)
- ZNF185: (potential, p 2.20e-5)
- ZNF207: (potential, p 3.46e-4)
- ZNF28: (potential, p 7.14e-5)
- ZNF367: (potential, p 2.29e-5)
- ZNF598 (zinc finger protein 598, E3 ubiquitin ligase): (potential, p 7.28e-4)
- ZNF697: (potential, p 3.98e-6)
- ZPR1: (validated, p 3.49e-4)
- ZWINT: (validated, p 7.09e-5)
